GO term: interleukin-4 receptor activity
Species: Sus scrofa
Database: Gene Ontology annotations
Description: Combining with interleukin-4 and transmitting the signal from one side of the membrane to the other to initiate a change in cell activity.
Identifier: GO:0004913
Synonyms: IL-4 receptor activity; IL-4R
Parent terms: is a cytokine receptor activity
Aspect: molecular function
Evidence codes: IBA biological aspect of ancestor; IEA electronic annotation

Genes annotated directly (1):
- IL4R (interleukin 4 receptor): enables, IBA; IEA
